Gene list: store-operated calcium channel activity (GO:0015279)
Species: Danio rerio
Database: FishEnrichr library GO Molecular Function 2018
Set type: genes annotated to a Gene Ontology molecular function

Genes (13):
orai1b trpc2b trpc1 orai1a trpc6a trpc6b orai2 trpc2a trpc4a trpc7a trpc3 trpc5a trpc4b
